Organism: Homo sapiens
Source: Enrichr library PhenGenI Association 2021
Set type: genes mapped to variants associated with a trait
Resource: https://www.ncbi.nlm.nih.gov/gap/phegeni

Genes (151):
ABCC9, ACBD7, ACOT4, ACOT6, AIFM1P1, AKAP8P1, APOOP3, ARSB, ASTN2, ATP6V1G1P6, AVEN, BARHL2, BASP1-AS1, BUD13, CDH10, CDH11, CDH13, CDK8, CHD6, CHRM5, CICP17, COL18A1, COL18A1-AS1, CUEDC1, DAOA-AS1,
DDX6P2, DIAPH3, DNAJA1P4, DPP4, DTHD1, DYNC1I2, DYNC2I1, EEF1A1P14, EEF1GP6, EFNA5, ETS1, F5, FAM86B3P, FDPSP6, FRK, FYB2, GAPDHP68, GCFC2, GCNT1P2, GGTA2P, GRM3, GYG1P2, GZMB, HLCS, HLF,
HMGB1, HNF4G, HOXC4, HOXC5, HRK, IKZF1, IPMK, IPO9, JKAMPP1, KCNMB2, KCNT2, KIRREL3-AS3, KRT18P2, KRT18P32, LEMD3, LHFPL6, LHX1, LINC00320, LINC00689, LINC00824, LINC00922, LINC00977, LINC01111, LOC101927502, LOC101927580,
LOC101927598, LSM3P2, MAGI2, MAL2, MALRD1, MAP2, MCTP2, MEAF6P1, METTL8, MIPEPP2, MIR4274, MIR492, MIR615, MPP7, MRM1, MROH8, MRPL11P3, MSNP1, MSRB3, NAV3, NMNAT1P4, OR6X1, OSBPL9P4, PARD3B, PGM2L1,
POM121L12, PRAG1, PRDM5, PRDM9, PRUNE2, PTMAP5, RAB3C, RAPGEF4, RBM22P2, RBM48P1, RNU7-88P, RPL13AP21, RPL15P15, RPL36P15, RPL7P45, RPL9P19, RPN2, RPS19P6, RPS20P25, RPS3AP1, RPS7P8, RTN3P1, RUFY3, S100A6, S100A7,
SCAMP1, SCFD1, SCN8A, SEMA6D, SLC1A7, SLC38A1, SMIM21, SORCS2, SPMIP7, SQOR, STXBP4, STXBP6, SUDS3, TAFA2, THSD7A, TLK1, TMEM106B, TMEM248P1, TTC27, TXNL1P1, UTP20, VPS13B, WASF3, ZBP1, ZNF326,
ZNF516

Gene list: Hippocampus
